Organism: Homo sapiens
Source: Enrichr library BioPlex 2017
Set type: proteins that physically interact with the named protein or belong to its complex
Resource: http://bioplex.hms.harvard.edu/

Genes (18):
ASIC4 CD1B CD79B HTR3A HTR3C MAS1 NCEH1 NRROS PCDHB11 PLTP PSMC5 RASSF1 SLC22A6 ST8SIA4 TCTN2 TLR2 TMED6 TMPRSS11B

Gene set: ITPRIP
